Organism: Aspergillus nidulans FGSC A4
Source: Gene Ontology annotations
Aspect: biological process
Evidence codes: IEA electronic annotation

Genes annotated directly (2):
- ANIA_03812 (exosome non-catalytic core subunit SKI6): involved in, IEA
- ANIA_04431 (KH domain-containing protein): involved in, IEA

Further genes annotated to more specific terms (16):
ANIA_00282, ANIA_00874, ANIA_01178, ANIA_01340, ANIA_01944, ANIA_02153, ANIA_03657, ANIA_03739, ANIA_04617, ANIA_05001, ANIA_06111, ANIA_06244, ANIA_07665, ANIA_10406, ANIA_11250, rai1

GO term: nuclear RNA surveillance
A process that identifies and degrades defective or aberrant RNAs within the nucleus.
Identifier: GO:0071027
Synonyms: nuclear aberrant RNA catabolic process; nuclear RNA quality control
Parent terms: is a RNA surveillance
Child terms with annotated genes: nuclear mRNA surveillance (13); nuclear polyadenylation-dependent rRNA catabolic process (9); nuclear polyadenylation-dependent snoRNA catabolic process (2); nuclear polyadenylation-dependent snRNA catabolic process (2); TRAMP-dependent tRNA surveillance pathway (9); nuclear polyadenylation-dependent CUT catabolic process (4); antisense RNA transcript catabolic process (1)
